Organism: Mus musculus
Source: Enrichr library MGI Mammalian Phenotype Level 4 2024
Set type: genes associated with a phenotype
Resource: http://www.informatics.jax.org/

Genes (10):
Dsg3, Psph, Dlx5, Fstl1, Plg, Hoxa3, Hoxa5, Sh3pxd2a, Atp11a, Bmp5

Gene set: Abnormal Larynx Morphology MP:0002249
